Cell type: Macrophages, Vaginal
Species: Macaca mulatta
Database: singleCellBase
Papers: T_ell-inducing vaccine durably prevents mucosal SHIV infection even with lower neutralizing antibody titers
Tissue: Vaginal

Markers, PMID 32393800 (5):
- MAFB (MAF bZIP transcription factor B)
- Cd11c
- FCGR3 (Fc gamma receptor III)
- S100A4 (S100 calcium binding protein A4)
- CD68 (CD68 molecule)
